GO term: large ribosomal subunit rRNA binding
Species: Drosophila melanogaster
Database: Gene Ontology annotations
Description: Binding to large ribosomal subunit RNA (LSU rRNA), a constituent of the large ribosomal subunit. In S. cerevisiae, this is the 25S rRNA.
Identifier: GO:0070180
Synonyms: 25S rRNA binding; LSU rRNA binding
Parent terms: is a rRNA binding
Child terms with annotated genes: mitochondrial ribosomal large subunit rRNA binding (1)
Aspect: molecular function
Evidence codes: IBA biological aspect of ancestor; IDA direct assay

Genes annotated directly (1):
- mTerf3 (mitochondrial transcription termination factor 3): enables, IDA (has input mt:lrRNA) PMID:23300484

Genes annotated directly: enables, IBA (6):
CG4364, CG5033, mRpL11, RpL12, RpL23, RpLP0

Further genes annotated to more specific terms (1):
- l(2)10685 (lethal (2) 10685)
